Organism: Homo sapiens
Source: ChEA3 tissue library, breast
Content: genes co-expressed with the factor in samples of this tissue

Co-expressed genes (300):
FGF13 WDPCP STK33 ATP10B CCDC125 HTN1 TOGARAM2 CYB5R4 CCDC30 TMEM212 KCNV1 ZNF670-ZNF695 ERVW-1 ASB3 KLRD1 ALG11 GSG1 TMEM182 UNC80 AL023806.1 CFAP69 RP11-153M7.3 ORC4 ANKRD36BP2 MCF2L2
PARP15 EYS AC008072.1 PCDHA4 GLIPR1L2 RP11-749H20.3 GADL1 EPPIN LCLAT1 ATXN3 ZSCAN30 FSIP2 KPNA5 CDKL5 ZNF471 FRK CCDC169 LDHAL6CP TCAF2 TMC2 C4orf36 ADAM32 AP002962.1 RP11-484L7.2 ZNF445
FAM241A CAPS2 SULT1B1 TBC1D32 APOL4 CYB5R5 GALR1 INO80C ACOT11 MYLK3 CLN5 WTIP CCDC122 CCDC144A TMEM45A RP11-455G16.1 TPH2 ATP9B ABCC9 XRCC2 ODF2L ZNF493 NEDD4 INTU XKR9
MIPOL1 CTD-2311M21.2 BLOC1S6 AKR1B15 SLFN12L EFCAB3 TCTN1 IGFL4 EFCAB6 B4GALNT2 AC073333.1 DYNAP HTN3 TIGD1 MTRFR RP11-74M13.4 ZNF562 ZC3H11D RPAP2 HERC2P8 ZKSCAN3 GYG2P1 KIAA1328 ASTN2 L2HGDH
LINC00680 CCDC90B FAM228B ANKRD20A19P TTC34 SHISA9 HERC2P5 DELEC1 PPIP5K2 CSPG4P12 TEX35 MAB21L3 C4BPB OPHN1 CYP3A5 UTS2B COL28A1 CRYBB2P1 IQCF3 MORC4 HELB NOPCHAP1 GNRHR2 RP11-47I22.4 POLR1HASP
FBXO15 CECR7 EPB41L4A PGBD2 PGM5P2 CTCFL CACNB4 MTO1 RP11-536C10.3 HHLA1 ACSM2A AL136097.1 ANKRD20A3P PATE4 RP11-169L17.3 FCRL5 ACBD7 USP33 POU5F2 SCART1 GRAMD4P3 ROCK1P1 ZNF280D CA5A RP5-1000K24.2
AF111168.1 ARHGAP15 CMSS1 SLC38A6 SPP2 RP11-526A4.1 UGGT2 PACRGL FGGY CYP46A1 HLA-DQA1 KATNAL2 OLA1P3 PCSK5 TPRXL ZNF765 PUS7L KIR3DX1 PLEKHA5 KLHL33 ZNF891 FOXD4L5 MYOM3 DPY19L2P2 ASPA
RP11-307A17.2 CYSLTR1 FAM169BP AC004813.1 RGR TEX9 SHPRH ADCY2 BCO2 ZNF225 AC109486.1 SLC9A4 EPS15P1 RPS6KA5 TFPI RDH16 ZNF780A SULT1C5P CDC27P1 TMEM236 UGT8 RP11-111M22.2 FAM47E SLC4A5 RP11-574M7.1
C8orf34 OR7E94P AL590235.1 TPM3P9 AC009060.1 CDH7 ZNF480 PPP5D1P UNC13C NPAP1 ZNF383 RP11-10O17.1 REL ZNF506 LINC02898 ATP5F1AP10 STK3 DNAH6 FTO REXO1L1P FBXL2 ZNF440 ACSM2B OR7D2 ALPK1
CATSPER2 DCDC1 C2orf81 DNAL1 LRTM3 CFAP92 CT476828.20 RAD51D RP11-453N18.1 AC079753.4 ARHGAP28 ARHGAP22 SPATA6L PXYLP1 CDH8 GSTO2 RASEF ABCA9 MOSPD2 CHRNA7 CCT6B AC017081.1 AC017081.3 C2CD3 ARL10
SPINK9 AC007326.1 HERC2P4 TRMT9B ZNF429 SLC6A20 GVQW1 RP11-308D16.2 SLC35E3 SLC14A2 CHP2 C12orf60 ZNF37BP MED9 CORIN ZNF37A HEMK2 PIGP ADAMTSL3 ZNF774 ZNF233 EFCAB12 PEAK1 SRD5A1 C1QTNF9
ZNF549 HTRA4 AC008810.1 AL135745.1 SPC25 CASP10 ZNF793 SCN3B ZNF674 HLA-L CCDC171 AC009299.4 OPRM1 DDHD1 ZNF850 SLC7A14 ZNF829 RGPD5 LYRM7 EFHC1 SCD5 REDIC1 ALG9 OTOA CATSPERB

Transcription factor: ZNF519 (zinc finger protein 519)
